# epithelial cell morphogenesis

Organism: Homo sapiens
Source: Harmonizome dataset GO Biological Process Annotations 2015
Set type: biological process

The change in form that occurs when an epithelial cell progresses from its initial formation to its mature state. (Gene Ontology, GO_0003382)

Genes (44):
- NOTCH4 (notch receptor 4)
- ARHGEF26 (Rho guanine nucleotide exchange factor 26)
- HOXA13 (homeobox A13)
- VSIG1 (V-set and immunoglobulin domain containing 1)
- GATA3 (GATA binding protein 3)
- RILPL2 (Rab interacting lysosomal protein like 2)
- DACT2 (dishevelled binding antagonist of beta catenin 2)
- BMP4 (bone morphogenetic protein 4)
- PAX2 (paired box 2)
- MET (MET proto-oncogene, receptor tyrosine kinase)
- CITED1 (Cbp/p300 interacting transactivator with ED-rich tail 1)
- SMO (smoothened, frizzled class receptor)
- HRH2 (histamine receptor H2)
- GREM1 (gremlin 1, DAN family BMP antagonist)
- RAB25 (RAB25, member RAS oncogene family)
- WT1 (WT1 transcription factor)
- SALL1 (spalt like transcription factor 1)
- TCF15 (transcription factor 15)
- CDH1 (cadherin 1)
- FZD7 (frizzled class receptor 7)
- GDNF (glial cell derived neurotrophic factor)
- HEG1 (heart development protein with EGF like domains 1)
- CLIC4 (CLIC family member 4)
- RILPL1 (Rab interacting lysosomal protein like 1)
- BCL11B (BCL11 transcription factor B)
- PLOD3 (procollagen-lysine,2-oxoglutarate 5-dioxygenase 3)
- STC1 (stanniocalcin 1)
- COL18A1 (collagen type XVIII alpha 1 chain)
- SIX2 (SIX homeobox 2)
- TNMD (tenomodulin)
- CNMD (chondromodulin)
- MAP3K1 (mitogen-activated protein kinase kinase kinase 1)
- CTNNB1 (catenin beta 1)
- PAX8 (paired box 8)
- WNT4 (Wnt family member 4)
- IHH (Indian hedgehog signaling molecule)
- CGN (cingulin)
- ID1 (inhibitor of DNA binding 1)
- IFT88 (intraflagellar transport 88)
- RNASE10 (ribonuclease A family member 10 (inactive))
- GRHL2 (grainyhead like transcription factor 2)
- RAC1 (Rac family small GTPase 1)
- BASP1 (brain abundant membrane attached signal protein 1)
- CLDN3 (claudin 3)

Link: http://amigo.geneontology.org/amigo/term/GO:0003382
